Organism: Homo sapiens
Source: Harmonizome dataset TargetScan Predicted Nonconserved microRNA Targets
Set type: microRNA
Association: target gene-microRNA associations predicted using nonconserved miRNA seed sequences
Measurement: association by computational motif search

Genes (668):
CDH23, MOCS2, PCP4, FANCD2OS, RNASE9, PSMC5, NSD2, EDA2R, GATC, RNF180, TMED4, MRPL34, ZDHHC2, NBN, CD1D, RNASEH2B, SDF2, KPRP, PLN, PLCD4, DAP, SMCHD1, PTGDR2, TRPM3, BCAT1,
CHMP7, FCRL3, ZNF473, DEFA5, GNRHR, BTLA, SLC17A2, MRPS21, FAM151B, PREPL, FBXL17, ZNF662, KRTAP22-2, AGFG1, ZCCHC12, GOLGB1, CD209, ABCA3, CLLU1, ALDH9A1, ADH4, SPACA4, TMEM116, NPL, LRIT1,
PALM2AKAP2, JAGN1, KDM3B, NDRG3, LOC100506422, ZNF586, F13A1, TMEM182, DRC8, CXCR4, DUOX2, DDX18, MS4A2, STAM, RNASE2, CDH1, TMEM139, NPHS2, RAE1, FAM163B, CPNE6, PMF1, ATP10D, ZNF75A, REG1A,
RAB33B, LRRFIP1, LYN, TMEM165, S100A2, ASB2, ADRA1A, DGKB, ABCG1, POT1, FADD, SH3BGR, NCAPH, SIX1, RILPL1, ZNF687, GPX6, TBX19, ATXN1, POSTN, FIZ1, SPATA2, GCKR, MCCC1, DIRC1,
RHOA, MON1B, CLEC4M, ELMOD3, SSX1, RPS24, KNG1, BCAS4, ZFR2, ZNF665, PLA2G4C, SMPDL3B, MICAL3, ETV6, CEP104, TTC3, KAT6A, TSHZ1, NCAPG, KALRN, SIMC1, KRT2, MSL3, MXRA5, TMEM141,
FAM184A, LTF, TRIM44, HCCS, DHFR2, SSX4B, IL18BP, PABPC4L, SSTR2, TBL2, SNRPG, RHOT1, SLC30A3, NYNRIN, ACTBL2, SSX7, RAB40B, CLBA1, SSX4, PBOV1, TRAPPC13, FAM186B, B3GAT1, POLG2, ZC3H11A,
SF1, EPB41L5, FJX1, SNRPGP15, PRMT6, TBC1D30, FANCA, C8orf88, FBXO48, UMPS, SETD5, UBXN10, MEAK7, VAT1L, ZNF469, MYO16, GNE, SHROOM3, EPHA4, RHOU, COL9A3, RSU1, DDX41, GINS1, OTUB2,
TMPRSS3, SLC8A1, RCC1L, ARSA, LRRC38, MRPS23, PJA2, TSPAN31, CTSD, PPP2R1B, MLLT3, TNFSF13, MCHR1, SLC16A2, GEMIN7, GSTT2, TRMT1L, GBA2, LDLR, TMEM250, DVL3, FMN1, ST3GAL1, SLC29A1, C2orf68,
GSTT2B, CKAP2, AFAP1L2, SLC2A13, SLITRK2, LCOR, ITM2C, PARP9, FXYD4, CACNB1, LCK, CAPZB, SMIM9, DNAJB6, PIAS3, STXBP5, CCBE1, SOX13, GPR84, SYPL2, GNA15, CRX, SLC25A28, COCH, LAPTM5,
KCNJ5, SIGLEC1, FBRSL1, TSHR, CLASP2, TMEM214, SEZ6L2, STK4, MAPRE2, INPP5K, USH1C, FAM222B, HSF4, ARMC8, PLA2G4F, TFR2, SFT2D3, MAB21L2, SAMD9L, AIM2, PLEKHA5, DSC1, CLIC4, AAR2, SPOUT1,
ADGRG7, TNFSF12-TNFSF13, ETV3L, SFTPA2, COG6, GPX3, P2RX1, LRRK2, OOSP2, CDC42, NOL3, PRR23A, HIF1AN, CLDN18, SNX30, MOG, CDH15, MRPL10, PGLYRP3, LILRA6, CALM3, INTS5, CARHSP1, LCN15, TPD52,
SLC2A5, XRCC3, GAA, INCA1, BEND4, TTN, KIF13B, IL2RA, CORO6, PIDD1, KATNB1, TRIM35, UBQLNL, PRR5L, ZNF470, ZBTB3, TMEM150C, GRINA, GJA5, NEK6, CD84, UBE2N, SLCO5A1, PIK3R2, LYRM7,
SPTBN1, ARHGAP4, QSOX1, GNB3, TMEM196, CHST15, RTL5, KASH5, TRAPPC1, RASSF8, RELA, UBE2D4, SH3BP2, PSG4, TRIM46, WLS, FLII, TTC23, AFDN, RPL36A, CYFIP1, GLRX, ACKR2, LSAMP, AKT1,
TAF9B, CDH24, BTBD9, REG4, CCNL2, PSG7, CD300C, CNTN2, WFDC6, CSRNP2, SYN1, ZDHHC23, SNAPC3, NTAQ1, RBM15B, ZNF629, SLC35E3, SRGAP2, GPNMB, ZNF80, SOX5, TUBGCP3, LDLRAD1, HEY2, KIR2DL4,
EIF2AK1, CA14, ADAMTS17, RPH3AL, GALM, TRIM5, AR, PARP11, SHISA7, EXD2, FOXI1, NUTM2D, DOCK3, SLC36A4, DIRAS1, ENPP5, NFATC3, RBL1, PRKG2, NEURL1B, TTC28, PGLYRP4, NCAN, SETBP1, KCNA4,
TRIM29, LINC01205, DCAF4L2, ZFYVE27, SGCZ, CD40LG, MS4A3, PPL, TSLIG3A, ARL3, SLC25A53, TSPAN5, RAPH1, DNAJA3, FRY, AICDA, HK2, SERPINB13, JAG2, LRRC32, SOWAHC, UBR2, STX6, TMBIM1, ZNF2,
UBXN7, SMCO4, FEM1C, CHRNG, CPSF2, ANO5, ZNF251, PTPRO, MADD, AKR1C2, GJA1, ELMO1, CARF, HSP90AA1, CSN3, GRB2, CCDC126, AKAP6, CARD18, IFI44L, ZNF440, IDE, SARNP, RABL3, PSG1,
AKR1C1, SUMF1, HERC5, FAM161B, LHX2, PSG8, AEN, TMEM35A, DSC2, SERP2, FNDC9, CBFA2T2, PLSCR1, AGPAT3, TNF, RAB7A, EIF4EBP2, NABP2, CTDNEP1, TLN2, KYAT1, TMEM218, TNFAIP1, YWHAZ, ANKRD12,
NOTCH4, CCDC174, PCDHA8, PCDHA7, ABL2, SSR1, MAFB, ACOT2, CKM, RITA1, RBM6, ACOT1, CCSER2, PCDHAC2, PCDHA11, PCDHA9, RIMS4, HCN4, CCSER1, PAFAH1B2, FIGNL2, RUNX1, APOBEC4, IGHMBP2, PLEKHG2,
TBR1, CD300LD-AS1, ANKRD54, MAGEA9B, ZNF605, CYP27C1, HAUS3, VTI1A, MAGEA9, DIO1, PCDHA3, COMMD2, PCDHA1, ZKSCAN3, DCX, PCDHAC1, NUP62, ZNF384, LYRM9, RTN4R, PCDHA6, SLK, PCDHA2, PCDHA4, KLHL17,
MTUS2, PCDHA5, PCDHA13, PCDHA12, IL18R1, AVPR2, PCDHA10, RICTOR, EDEM1, MTCL2, USP10, KLHDC1, SYNGR1, OAS2, SUB1, PRKACB, RAB6A, ENSA, UGT3A2, YIPF3, LRRC8C, ARHGAP40, FBXO45, RAB6C, USP6NL,
LHX3, VGLL3, PLEKHA8, PTPN13, WDR7, TMED5, C10orf62, MPIG6B, ADGRG1, BTN2A2, CDSN, MAT2A, SCRN3, DCAF7, UBXN2A, PTBP2, FNBP1, GLUD1, DPF2, RRAS2, RNPEPL1, CENPN, POLM, GLUD2, SF3B3,
CLCN6, LZTFL1, SHB, SIRPB1, METTL25B, CFLAR, AAK1, TIGAR, CKAP2L, CHRNB4, RAB6D, GLYAT, HLA-E, CREBRF, ADAMTS2, CHST5, RNF8, KIF3C, GNG12, MX2, PNP, ITPR2, RAB3D, ITGB3, CHRNA5,
WDCP, ZNF333, MLXIP, ZIM3, DCANP1, SPATS2, ATAD3C, RMDN3, ANO2, PPP1R14C, ZNF569, GPR55, GMPR, HDX, JUP, CXCL16, TCHHL1, DLG2, C1orf216, MAU2, MAPK13, TPMT, FPGT, PPP2R5C, SUCLG2,
ABHD17B, TM9SF1, ITGAM, FAM234B, NPNT, ATOSA, KIDINS220, NAIP, ADAM22, CXCL9, TKTL2, NDFIP1, APP, PEX19, RNF20, CRNKL1, ITPRIP, EHBP1, ETNK2, GLRA4, MUCL3, CR1, GCNT2, TTC5, PAK2,
TDRD1, ZNF37A, HPS4, FMO2, PPTC7, WDR91, MAP2K6, PLBD2, CDC20B, SMIM43, MGRN1, COG1, MOB3B, FCN3, LRFN5, KCNJ16, TMEM233, USP22, ARF4, TMCC3, BBS4, ATP5F1B, C3orf70, HRH4, STRA13,
ZNF862, DYNLL2, SUMF2, SPTB, CNGA3, PPARD, PPARA, HOPX, MRPL45, MIS18BP1, EBI3, TAF5L, SELPLG, ARL2BP, PSMD9, MLLT11, SOX9, KANK2

Gene list: hsa-miR-4306
Link: http://www.targetscan.org/cgi-bin/targetscan/vert_70/targetscan.cgi?mirg=hsa-miR-4306
